regulation of cell cycle G2/M phase transition
Danio rerio, Gene Ontology annotations

Any signaling pathway that modulates the activity of a cell cycle cyclin-dependent protein kinase to modulate the switch from G2 phase to M phase of the cell cycle.

Identifier: GO:1902749
Parent terms: is a regulation of cell cycle phase transition
Regulates: regulates cell cycle G2/M phase transition
Child terms with annotated genes: regulation of G2/M transition of mitotic cell cycle (31); regulation of G2/MI transition of meiotic cell cycle (3); negative regulation of cell cycle G2/M phase transition (24); positive regulation of cell cycle G2/M phase transition (4)
Aspect: biological process
Evidence codes: IBA biological aspect of ancestor; NAS non-traceable author statement

Genes annotated directly (3):
- cdk10 (cyclin dependent kinase 10): involved in, IBA
- nek10 (NIMA-related kinase 10): involved in, IBA
- siah2l (seven in absentia homolog 2 (Drosophila)-like): acts upstream of or within, NAS PMID:15055544

Further genes annotated to more specific terms (31):
- abraxas1 (abraxas 1, BRCA1 A complex subunit)
- atm (ATM serine/threonine kinase)
- aurkb (aurora kinase B)
- aven (apoptosis and caspase activation inhibitor)
- babam1 (BRISC and BRCA1 A complex member 1)
- babam2 (BRISC and BRCA1 A complex member 2)
- ccnd1 (cyclin D1)
- cdc25b (cell division cycle 25B)
- cdc25d (cell division cycle 25 homolog d)
- cenpf (centromere protein F)
- chek1 (checkpoint kinase 1)
- chfr (checkpoint with forkhead and ring finger domains, E3 ubiquitin protein ligase)
- chmp4bb (charged multivesicular body protein 4Bb)
- dtl (denticleless E3 ubiquitin protein ligase adapter)
- fbxo5 (F-box protein 5)
- gpr132a (G protein-coupled receptor 132a)
- gpr132b (G protein-coupled receptor 132b)
- ints3 (integrator complex subunit 3)
- miip (migration and invasion inhibitory protein)
- mre11a (MRE11 homolog A, double strand break repair nuclease)
- mrnip (MRN complex interacting protein)
- nabp1a (nucleic acid binding protein 1a)
- nabp2 (nucleic acid binding protein 2)
- nbn (nibrin)
- pdik1l (PDLIM1 interacting kinase 1 like)
- rad17 (RAD17 checkpoint clamp loader component)
- si:dkeyp-115e12.6 (si:dkeyp-115e12.6)
- ticrr (TopBP1-interacting, checkpoint, and replication regulator)
- topbp1 (DNA topoisomerase II binding protein 1)
- wee1 (WEE1 G2 checkpoint kinase)
- znf830 (zinc finger protein 830)
